Organism: Danio rerio
Source: Gene Ontology annotations
Aspect: molecular function
Evidence codes: IBA biological aspect of ancestor

Genes annotated directly: enables, IBA (5):
cnga3a, cngb3.2, cnga3b, cnga4, cnga1a

GO term: intracellularly cAMP-activated cation channel activity
Enables the transmembrane transfer of a cation by a channel that opens when intracellular cAMP has been bound by the channel complex or one of its constituent parts.
Identifier: GO:0005222
Synonyms: intracellular 3',5' cAMP activated cation channel activity; intracellular 3',5'-cAMP activated cation channel activity; intracellular adenosine 3',5'-cyclophosphate activated cation channel activity; intracellular cAMP activated cation channel activity; intracellular cAMP-activated cation channel activity; intracellular cyclic AMP activated cation channel activity
Parent terms: is a intracellularly cyclic nucleotide-activated monoatomic cation channel activity
